Multiple endocrine neoplasia type 1
Homo sapiens, Enrichr library Rare Diseases GeneRIF Gene Lists

Set type: genes associated with a disease
Resource: https://www.ncbi.nlm.nih.gov/gene/about-generif

Genes (79):
ABO, AIP, AKT1, AMHR2, ATRX, BMP2, BRCA1, CASP8, CASR, CD99, CDC73, CDK4, CDKN1A, CDKN1B, CDKN1C, CDKN2A, CDKN2B, CDKN2C, CDKN2D, CHGA, CTNNB1, DAXX, EPAS1, FOXA2, FOXN3,
GAST, GCG, GCGR, GCM2, GFAP, GFRA1, GHRH, H3-4, HIF1A, HSP90AA1, INHBA, JUND, KMT2A, MEG3, MEN1, MET, MIR17, MIR24-1, MIR24-2, MIR26A1, MIR28, MIRLET7A1, MKI67, MMP9, NEUROD1,
NEUROG3, NR4A1, PDX1, POU1F1, PPARG, PPY, PRKAR1A, PRKCQ, PRL, PSIP1, RELA, RET, RPA2, RUNX2, SCTR, SDHD, SERPINB2, SMAD3, SST, STUB1, TGFB1, TNF, TP53, VCP, VDR,
VHL, VIM, YAP1, YY1
